# PMC3236061__F5

Organism: Homo sapiens
Source: Harmonizome dataset PFOCR Pathway Figure Associations 2023
Set type: pathway

Cooperation of the genes in the DNA repair cluster (Pathway Figure Optical Character Recognition, )

Genes (62):
UBE2N, MSH2, APC, TDG, EXO1, RAD23A, UBE2V2, BRCC3, CDKN2A, MCM2, NF2, XRCC3, BCL6, NTHL1, APEX1, XRCC6, ATM, ERCC3, TINF2, RAD1, PMS1, GTF2H4, GMNN, UBE2B, POLG,
DBF4, RFC1, UPF1, ARC, RAD54B, FAU, GTF2H1, XRCC4, REV3L, MPO, MSH6, ABL1, BLM, XRCC2, RAD50, LIG4, RAD51, BRCA2, DNMT1, RBBP8, MCM3, CYCS, RAN, MNAT1, POLH,
CDC6, RPA1, SMC1A, VCP, TERT, RAD17, PARP1, ATR, RPA2, SET, POLB, MLH1

Study: PMC3236061
Link: https://pfocr.wikipathways.org/figures/PMC3236061__F5.html
